Organism: Homo sapiens
Source: Enrichr library Enrichr Libraries Most Popular Genes
Set type: genes that appear most often in gene set libraries or data types
Resource: http://amp.pharm.mssm.edu/Enrichr

Genes (101):
- STX16-NPEPL1 (STX16-NPEPL1 readthrough (NMD candidate))
- NOP16 (NOP16 nucleolar protein)
- MST1P2 (macrophage stimulating 1 pseudogene 2)
- POLDIP3 (DNA polymerase delta interacting protein 3)
- PSMD3 (proteasome 26S subunit, non-ATPase 3)
- RO60 (Ro60, Y RNA binding protein)
- DDX42 (DEAD-box helicase 42)
- RMI1 (RecQ mediated genome instability 1)
- PSMB3 (proteasome 20S subunit beta 3)
- LRRC37A3 (leucine rich repeat containing 37 member A3)
- DCLRE1B (DNA cross-link repair 1B)
- SSBP1 (single stranded DNA binding protein 1)
- NOXA1 (NADPH oxidase activator 1)
- RANBP1 (RAN binding protein 1)
- PLEKHJ1 (pleckstrin homology domain containing J1)
- TPD52L2 (TPD52 like 2)
- ZNF3 (zinc finger protein 3)
- SNORA13 (small nucleolar RNA, H/ACA box 13)
- PPP6R1 (protein phosphatase 6 regulatory subunit 1)
- ODR4 (odr-4 GPCR localization factor homolog)
- LOC152217
- CREB3L4 (cAMP responsive element binding protein 3 like 4)
- AP4E1 (adaptor related protein complex 4 subunit epsilon 1)
- ZCWPW1 (zinc finger CW-type and PWWP domain containing 1)
- MITD1 (microtubule interacting and trafficking domain containing 1)
- ZNRD2 (zinc ribbon domain containing 2)
- REV3L (REV3 like, DNA directed polymerase zeta catalytic subunit)
- CMC2 (C-X9-C motif containing 2)
- HPD (4-hydroxyphenylpyruvate dioxygenase)
- HIRA (histone cell cycle regulator)
- LZIC (leucine zipper and CTNNBIP1 domain containing)
- ANKHD1-EIF4EBP3 (ANKHD1-EIF4EBP3 readthrough)
- NMNAT1 (nicotinamide nucleotide adenylyltransferase 1)
- MED20 (mediator complex subunit 20)
- UBFD1 (ubiquitin family domain containing 1)
- WBP2 (WW domain binding protein 2)
- HMGN4 (high mobility group nucleosomal binding domain 4)
- MTMR4 (myotubularin related protein 4)
- SNORA16A (small nucleolar RNA, H/ACA box 16A)
- LOC644656
- STK40 (serine/threonine kinase 40)
- MIRLET7I (microRNA let-7i)
- TIGD1 (tigger transposable element derived 1)
- STX16 (syntaxin 16)
- SLC9A1 (solute carrier family 9 member A1)
- ADRM1 (ADRM1 26S proteasome ubiquitin receptor)
- MLEC (malectin)
- ASF1B (anti-silencing function 1B histone chaperone)
- SMG7 (SMG7 nonsense mediated mRNA decay factor)
- ZNF460 (zinc finger protein 460)
- MIR663A (microRNA 663a)
- LOC286190
- EIF2S3 (eukaryotic translation initiation factor 2 subunit gamma)
- EIF1AD (eukaryotic translation initiation factor 1A domain containing)
- PLEKHG2 (pleckstrin homology and RhoGEF domain containing G2)
- B3GALNT2 (beta-1,3-N-acetylgalactosaminyltransferase 2)
- TBX6 (T-box transcription factor 6)
- MZT2A (mitotic spindle organizing protein 2A)
- NDUFS7 (NADH:ubiquinone oxidoreductase core subunit S7)
- SCARNA16 (small Cajal body-specific RNA 16)
- RPLP2 (ribosomal protein lateral stalk subunit P2)
- FGD6 (FYVE, RhoGEF and PH domain containing 6)
- RBM15 (RNA binding motif protein 15)
- TRMT112 (tRNA methyltransferase activator subunit 11-2)
- TXNDC9 (thioredoxin domain containing 9)
- ANKHD1 (ankyrin repeat and KH domain containing 1)
- MRPL40 (mitochondrial ribosomal protein L40)
- PDCD6 (programmed cell death 6)
- FCHSD2 (FCH and double SH3 domains 2)
- ADNP (activity dependent neuroprotector homeobox)
- RUVBL2 (RuvB like AAA ATPase 2)
- UBE2Q1 (ubiquitin conjugating enzyme E2 Q1)
- ZZZ3 (zinc finger ZZ-type containing 3)
- PRDX5 (peroxiredoxin 5)
- SPNS1 (SPNS lysolipid transporter 1, lysophospholipid)
- RBM4B (RNA binding motif protein 4B)
- SUGCT (succinyl-CoA:glutarate-CoA transferase)
- HECTD1 (HECT domain E3 ubiquitin protein ligase 1)
- FLJ40852
- USP3 (ubiquitin specific peptidase 3)
- TPR (translocated promoter region, nuclear basket protein)
- FMC1 (formation of mitochondrial complex V assembly factor 1)
- USP42 (ubiquitin specific peptidase 42)
- MRPL18 (mitochondrial ribosomal protein L18)
- STAT3 (signal transducer and activator of transcription 3)
- SAMD4B (sterile alpha motif domain containing 4B)
- SF3A2 (splicing factor 3a subunit 2)
- PARP2 (poly(ADP-ribose) polymerase 2)
- INTS4 (integrator complex subunit 4)
- AP4M1 (adaptor related protein complex 4 subunit mu 1)
- KAT6A (lysine acetyltransferase 6A)
- BRIX1 (biogenesis of ribosomes BRX1)
- UTP3 (UTP3 small subunit processome component)
- SNORD54 (small nucleolar RNA, C/D box 54)
- TTI2 (TELO2 interacting protein 2)
- CEP95 (centrosomal protein 95)
- RBBP5 (RB binding protein 5, histone lysine methyltransferase complex subunit)
- SLC39A13 (solute carrier family 39 member 13)
- WDR62 (WD repeat domain 62)
- STT3B (STT3 oligosaccharyltransferase complex catalytic subunit B)
- P4HB (prolyl 4-hydroxylase subunit beta)

Gene set: ENCODE TF ChIP-seq 2014
